Gene list: TG(22:4(7Z,10Z,13Z,16Z)/22:5(7Z,10Z,13Z,16Z,19Z)/20:5(5Z,8Z,11Z,14Z,17Z))
Species: Homo sapiens
Database: Harmonizome dataset HMDB Metabolites of Enzymes
Link: http://www.hmdb.ca/metabolites/HMDB54888
Set type: metabolite
Association: protein-metabolite associations by manual literature curation
Measurement: association by literature curation

Genes (34):
- CPT1A (carnitine palmitoyltransferase 1A)
- CD36 (CD36 molecule (CD36 blood group))
- PNPLA3 (patatin like domain 3, 1-acylglycerol-3-phosphate O-acyltransferase)
- APOA5 (apolipoprotein A5)
- APOA1 (apolipoprotein A1)
- MOGAT3 (monoacylglycerol O-acyltransferase 3)
- APOC3 (apolipoprotein C3)
- DGAT2 (diacylglycerol O-acyltransferase 2)
- MOGAT1 (monoacylglycerol O-acyltransferase 1)
- LIPG (lipase G, endothelial type)
- PNLIPRP2 (pancreatic lipase related protein 2 (gene/pseudogene))
- PNPLA4 (patatin like domain 4, phospholipase and triacylglycerol lipase)
- LPL (lipoprotein lipase)
- DGAT1 (diacylglycerol O-acyltransferase 1)
- LIPF (lipase F, gastric type)
- CPT2 (carnitine palmitoyltransferase 2)
- LIPA (lipase A, lysosomal acid type)
- MTTP (microsomal triglyceride transfer protein)
- MGLL (monoglyceride lipase)
- CES1 (carboxylesterase 1)
- CETP (cholesteryl ester transfer protein)
- LIPC (lipase C, hepatic type)
- MOGAT2 (monoacylglycerol O-acyltransferase 2)
- PNLIP (pancreatic lipase)
- CEL (carboxyl ester lipase)
- SLC27A1 (solute carrier family 27 member 1)
- LIPE (lipase E, hormone sensitive type)
- P4HB (prolyl 4-hydroxylase subunit beta)
- CPT1B (carnitine palmitoyltransferase 1B)
- APOB (apolipoprotein B)
- APOA4 (apolipoprotein A4)
- APOE (apolipoprotein E)
- PLB1 (phospholipase B1)
- PNLIPRP1 (pancreatic lipase related protein 1)
